# ERF3 binding targets

Organism: Arabidopsis thaliana
Source: Plant Cistrome DAP-seq (O'Malley et al. 2016)
Assay: DAP-seq on native, methylated leaf genomic DNA
Peaks: 3321
Target rule: peak summit from 1,000 bp upstream to 200 bp downstream of the gene start

Genes with a peak near their start (1302):
2-Cys Prx B, AAE14, AAE5, ABAP1, ABCB12, ABCB2, ABCB29, ABCG31, ABCG8, ABF4, ABI5, ABO5, ABR1, ACD11, ACR11, ACX2, AFH14, AGD6, AGL62, AGO1, AGO2, AGO3, AGP15, AGP23, AGP7,
AGT2, AGY1, AHG2, AK-LYS1, AKINBETA1, AKN2, AKR2, ALKBH2, AMP1, AMT1;3, ANT1, AOX1A, APC8, APE1, APPR6, ARIA, ARP6, ARR6, ASA2, ASG3, ASHR2, AT-IE, AT1G01250, AT1G01453, AT1G01570,
AT1G01810, AT1G01870, AT1G01910, AT1G01920, AT1G02060, AT1G02330, AT1G02370, AT1G02540, AT1G02550, AT1G02890, AT1G02960, AT1G03150, AT1G03540, AT1G03810, AT1G04420, AT1G04445, AT1G04590, AT1G04778, AT1G04930, AT1G04945, AT1G05080, AT1G06002, AT1G06380, AT1G06880, AT1G06960,
AT1G07070, AT1G07500, AT1G08210, AT1G08270, AT1G08280, AT1G08710, AT1G08800, AT1G10320, AT1G10330, AT1G10770, AT1G10980, AT1G11220, AT1G11380, AT1G11540, AT1G11630, AT1G11640, AT1G11740, AT1G11930, AT1G12030, AT1G12500, AT1G13380, AT1G13820, AT1G14225, AT1G14470, AT1G14780,
AT1G14810, AT1G15150, AT1G15230, AT1G15240, AT1G15810, AT1G15825, AT1G15900, AT1G16290, AT1G16310, AT1G16650, AT1G16740, AT1G17520, AT1G18270, AT1G18280, AT1G18680, AT1G18940, AT1G19020, AT1G19025, AT1G19210, AT1G19460, AT1G19490, AT1G19680, AT1G19960, AT1G20100, AT1G20290,
AT1G20310, AT1G20370, AT1G21350, AT1G21770, AT1G22410, AT1G23037, AT1G23300, AT1G23390, AT1G24310, AT1G24350, AT1G26100, AT1G27050, AT1G27060, AT1G27135, AT1G27590, AT1G27880, AT1G28140, AT1G29950, AT1G29951, AT1G29952, AT1G30800, AT1G31835, AT1G31840, AT1G31870, AT1G32172,
AT1G32530, AT1G32920, AT1G33110, AT1G33250, AT1G34150, AT1G34315, AT1G34580, AT1G36980, AT1G42480, AT1G44224, AT1G44770, AT1G44780, AT1G47310, AT1G47497, AT1G47900, AT1G48200, AT1G48210, AT1G48570, AT1G48750, AT1G48870, AT1G49520, AT1G50510, AT1G50910, AT1G50920, AT1G50980,
AT1G51370, AT1G51570, AT1G51580, AT1G52750, AT1G53325, AT1G53330, AT1G53780, AT1G54120, AT1G55880, AT1G55890, AT1G56060, AT1G56140, AT1G56180, AT1G56540, AT1G59710, AT1G60380, AT1G62730, AT1G62970, AT1G63980, AT1G64107, AT1G64450, AT1G64618, AT1G64620, AT1G65020, AT1G65070,
AT1G65080, AT1G65230, AT1G65950, AT1G67470, AT1G67785, AT1G67792, AT1G68200, AT1G68500, AT1G69000, AT1G69485, AT1G70150, AT1G70650, AT1G71180, AT1G71280, AT1G71290, AT1G71850, AT1G71900, AT1G72270, AT1G72340, AT1G72530, AT1G72790, AT1G72855, AT1G73050, AT1G73110, AT1G73320,
AT1G73550, AT1G73560, AT1G73570, AT1G73875, AT1G74060, AT1G74330, AT1G74780, AT1G74929, AT1G75000, AT1G75335, AT1G76840, AT1G76880, AT1G77122, AT1G77370, AT1G77420, AT1G77480, AT1G77550, AT1G77570, AT1G77890, AT1G78230, AT1G78400, AT1G78760, AT1G78910, AT1G78990, AT1G78995,
AT1G79020, AT1G79660, AT1G79870, AT1G79915, AT1G80060, AT1G80325, AT1G80470, AT1G80720, AT1G80831, AT1G80960, AT2G01010, AT2G01020, AT2G01021, AT2G01023, AT2G01480, AT2G01920, AT2G02061, AT2G02370, AT2G02400, AT2G02410, AT2G02570, AT2G03250, AT2G04090, AT2G04100, AT2G04790,
AT2G08986, AT2G11005, AT2G13422, AT2G13440, AT2G14520, AT2G14710, AT2G15630, AT2G16190, AT2G16710, AT2G17670, AT2G17850, AT2G18200, AT2G18400, AT2G18410, AT2G18900, AT2G19180, AT2G19572, AT2G19630, AT2G20100, AT2G20360, AT2G20920, AT2G21290, AT2G21385, AT2G21690, AT2G21700,
AT2G21780, AT2G22270, AT2G23100, AT2G23110, AT2G23118, AT2G23321, AT2G23390, AT2G23672, AT2G24060, AT2G24395, AT2G24410, AT2G25760, AT2G25800, AT2G28460, AT2G28600, AT2G30000, AT2G30320, AT2G30550, AT2G30560, AT2G31018, AT2G31410, AT2G31920, AT2G32170, AT2G32415, AT2G32600,
AT2G33180, AT2G33550, AT2G33845, AT2G33847, AT2G34530, AT2G34540, AT2G34740, AT2G34970, AT2G35040, AT2G35050, AT2G35075, AT2G35410, AT2G35540, AT2G35920, AT2G36210, AT2G36480, AT2G36950, AT2G37000, AT2G37310, AT2G37320, AT2G37980, AT2G38100, AT2G38330, AT2G39020, AT2G39280,
AT2G40010, AT2G40020, AT2G40050, AT2G40450, AT2G40760, AT2G41120, AT2G41130, AT2G41225, AT2G41640, AT2G41760, AT2G41905, AT2G42080, AT2G42650, AT2G42720, AT2G42770, AT2G42780, AT2G43235, AT2G44195, AT2G44255, AT2G44630, AT2G44640, AT2G45161, AT2G45315, AT2G45460, AT2G45620,
AT2G46290, AT2G46308, AT2G46490, AT2G46900, AT2G46915, AT2G47020, AT2G47830, AT2G47844, AT2G47850, AT2G47960, AT2G48030, AT2G48080, AT3G01085, AT3G01520, AT3G01620, AT3G01630, AT3G01705, AT3G01720, AT3G01850, AT3G01860, AT3G01920, AT3G02080, AT3G02420, AT3G02430, AT3G02645,
AT3G02740, AT3G02930, AT3G03180, AT3G03290, AT3G03890, AT3G03920, AT3G04490, AT3G04525, AT3G04650, AT3G04890, AT3G05250, AT3G05570, AT3G05937, AT3G06570, AT3G07250, AT3G07440, AT3G07910, AT3G08630, AT3G08640, AT3G09060, AT3G09410, AT3G09430, AT3G09550, AT3G09585, AT3G09630,
AT3G09980, AT3G10030, AT3G10526, AT3G10530, AT3G10680, AT3G10986, AT3G11560, AT3G11591, AT3G12260, AT3G12345, AT3G12502, AT3G13223, AT3G13224, AT3G13280, AT3G13700, AT3G13740, AT3G15055, AT3G15200, AT3G15780, AT3G16300, AT3G17152, AT3G17720, AT3G17890, AT3G18190, AT3G18230,
AT3G18310, AT3G18362, AT3G19508, AT3G19630, AT3G21215, AT3G21690, AT3G22070, AT3G22980, AT3G23750, AT3G23940, AT3G24040, AT3G24600, AT3G24860, AT3G25580, AT3G26130, AT3G26147, AT3G26580, AT3G26610, AT3G26700, AT3G26720, AT3G27330, AT3G27340, AT3G27416, AT3G27420, AT3G28200,
AT3G28330, AT3G29300, AT3G29305, AT3G29310, AT3G29330, AT3G41761, AT3G42660, AT3G44830, AT3G44950, AT3G45740, AT3G45770, AT3G45880, AT3G46080, AT3G47030, AT3G47830, AT3G47890, AT3G48800, AT3G48810, AT3G49200, AT3G49210, AT3G49490, AT3G49820, AT3G50140, AT3G50270, AT3G50790,
AT3G51440, AT3G51560, AT3G51570, AT3G52105, AT3G52260, AT3G52470, AT3G52610, AT3G52730, AT3G52765, AT3G52860, AT3G52960, AT3G53140, AT3G53600, AT3G54510, AT3G54630, AT3G55580, AT3G55680, AT3G55690, AT3G56120, AT3G57570, AT3G57700, AT3G58110, AT3G58140, AT3G58440, AT3G58450,
AT3G58470, AT3G58480, AT3G58600, AT3G58610, AT3G58660, AT3G58760, AT3G58795, AT3G59068, AT3G59300, AT3G59470, AT3G59980, AT3G60200, AT3G60270, AT3G60410, AT3G60897, AT3G61010, AT3G61560, AT3G61680, AT3G61825, AT3G62710, AT3G63020, AT3G63400, AT4G00840, AT4G00893, AT4G00895,
AT4G00905, AT4G01040, AT4G01328, AT4G01400, AT4G01410, AT4G01860, AT4G01865, AT4G02370, AT4G02760, AT4G02820, AT4G02940, AT4G03100, AT4G04925, AT4G05090, AT4G07950, AT4G08580, AT4G08867, AT4G08960, AT4G09630, AT4G10950, AT4G11450, AT4G11655, AT4G11870, AT4G13010, AT4G13630,
AT4G13710, AT4G13720, AT4G15810, AT4G15820, AT4G15885, AT4G15890, AT4G16748, AT4G17540, AT4G17760, AT4G18460, AT4G18465, AT4G19150, AT4G20080, AT4G20760, AT4G21770, AT4G21780, AT4G21820, AT4G22350, AT4G23930, AT4G24880, AT4G25070, AT4G25386, AT4G25410, AT4G26310, AT4G27530,
AT4G27875, AT4G28020, AT4G28564, AT4G28990, AT4G29250, AT4G29310, AT4G30097, AT4G30100, AT4G30150, AT4G31010, AT4G32250, AT4G33180, AT4G33355, AT4G34265, AT4G34310, AT4G35725, AT4G35730, AT4G36750, AT4G37380, AT4G37660, AT4G38030, AT4G38040, AT4G38120, AT4G38552, AT4G38560,
AT4G38670, AT4G39050, AT4G39240, AT4G39570, AT4G39590, AT4G39795, AT4G39930, AT5G01175, AT5G01881, AT5G01910, AT5G02090, AT5G02615, AT5G02960, AT5G03460, AT5G03560, AT5G03660, AT5G04000, AT5G04160, AT5G04170, AT5G04885, AT5G05370, AT5G05480, AT5G05550, AT5G06110, AT5G06120,
AT5G06210, AT5G06280, AT5G07225, AT5G07230, AT5G08415, AT5G08420, AT5G09380, AT5G09390, AT5G09540, AT5G09560, AT5G09655, AT5G10060, AT5G10340, AT5G10410, AT5G10700, AT5G10710, AT5G11230, AT5G11310, AT5G11720, AT5G11840, AT5G11850, AT5G12010, AT5G13340, AT5G13350, AT5G14011,
AT5G14440, AT5G14450, AT5G14720, AT5G14790, AT5G15060, AT5G15070, AT5G16235, AT5G16285, AT5G16286, AT5G16340, AT5G16375, AT5G16860, AT5G17070, AT5G17560, AT5G17630, AT5G17660, AT5G17670, AT5G18180, AT5G18210, AT5G18525, AT5G18540, AT5G19025, AT5G19050, AT5G19110, AT5G19300,
AT5G19370, AT5G19570, AT5G19900, AT5G20430, AT5G20580, AT5G20660, AT5G21020, AT5G21105, AT5G22140, AT5G22150, AT5G22340, AT5G22620, AT5G22870, AT5G23250, AT5G24000, AT5G24500, AT5G24570, AT5G24690, AT5G25070, AT5G25080, AT5G25440, AT5G25450, AT5G25800, AT5G26180, AT5G26330,
AT5G26840, AT5G27370, AT5G27390, AT5G27400, AT5G27410, AT5G27510, AT5G27860, AT5G27970, AT5G27980, AT5G27990, AT5G28040, AT5G28237, AT5G32470, AT5G35930, AT5G37050, AT5G38197, AT5G38212, AT5G38220, AT5G38370, AT5G38670, AT5G38980, AT5G38990, AT5G39020, AT5G40645, AT5G41940,
AT5G41980, AT5G43245, AT5G43960, AT5G44540, AT5G45200, AT5G45700, AT5G46380, AT5G46390, AT5G47030, AT5G47090, AT5G47660, AT5G47690, AT5G48590, AT5G49138, AT5G49560, AT5G49840, AT5G50780, AT5G50860, AT5G51380, AT5G51440, AT5G51770, AT5G51900, AT5G51920, AT5G53260, AT5G53440,
AT5G53850, AT5G54300, AT5G54870, AT5G55040, AT5G55060, AT5G55210, AT5G55220, AT5G55505, AT5G55508, AT5G55580, AT5G55600, AT5G55610, AT5G56050, AT5G56140, AT5G56670, AT5G57510, AT5G58210, AT5G58480, AT5G59060, AT5G59070, AT5G59140, AT5G59770, AT5G60460, AT5G60548, AT5G60700,
AT5G60840, AT5G61180, AT5G61412, AT5G61490, AT5G61865, AT5G62200, AT5G62370, AT5G62650, AT5G62930, AT5G63380, AT5G63690, AT5G64090, AT5G64320, AT5G64710, AT5G64730, AT5G65100, AT5G65120, AT5G65180, AT5G65445, AT5G65560, AT5G65570, AT5G65615, AT5G66440, AT5G66860, AT5G67010,
AT5G67020, AT5G67170, AT5G67220, AT5G67411, AT5G67430, AT5MAT, ATCHX8, ATERDJ3A, ATH9, ATPC2, ATRER1C1, ATRPAC42, AtS40-3, ATSTE14B, ATVPS33, ATZW10, AUG7, AVA-P4, B73, BARD1, BBX16, BGLU19, BIM2, BRCA2(IV), BSK1,
BSK11, BSK9, BT1, bZIP16, c-NAD-MDH1, CalS7, CAP1, CAT5, CAX2, CBSX4, CCC1, CCD7, CCR1, CCS, CDKC2, CHR42, CIL, CINV1, CIPK18, CIPK7, CKB1, CKX3, CKX7, CLC-E, CLH1,
CLPB3, CLPP6, CML23, CNGC18, COAD, COL3, COL5, CPD, CPK16, CPNIFS, CSD2, CSLB01, CTF18, CXIP4, CYCD5;1, CYP38, CYP709B2, CYP71B21, CYP71B9, CYP79F2, CYP83B1, CYSB, DAU2, DBR1, DDB2,
DEAR2, DEG6, DEL1, DER2.1, DFO, DGL1, DGR2, DHAR3, DHNAT2, DHS1, DI21, DIN11, DRS1, DRT102, E2F3, EC1.5, EDA9, EIF2, EIF4B1, ELF7, ELF9, ELO3, emb1796, EMB2219, EMB2421,
emb2737, EMB2771, EMB3143, ENO1, ENODL17, ENODL18, ENODL19, ENODL2, ENODL7, EPS1, ERF10, ERF11, ERF9, ERL1, ERL2, ESP, ETFBETA, EXL2, EXO70B2, EXO84B, EXP3, EXPA9, EYE, FAD5, FAS2,
FBA4, FBS4, FDM1, FH4, FHIT, FHY1, FKBP15-2, FLA17, FOLT1, FRI, FRL2, FTRA1, FtsHi1, GAD2, GAPCP-2, GAUT3, GCN2, GDI, GDPD5, GEA6, GEK1, GEM, GH9B6, GIF3, GIK,
GIP1, GlcNAc1pUT1, GLDH, GLIP6, GLT1, GPP1, GRIK2, GSL1, GSTF10, GSTU13, GTE8, GUN4, HA5, HAG1, HB-7, HBP5, HDT4, HEB1, HIT1, HIT3, HKL1, HKL3, HMA5, HP6, HRD,
HSF1, HVA22K, IAR4, ICK1, ILP1, IM, IMD1, IMD2, IMD3, IMPL1, IMS1, IPK2a, IQD24, IQD27, IQD5, IRX14-L, ISPF, JMJ14, KAT3, KDTA, KRP2, KRP6, KT5, KUF1, LACS6,
LARP6c, LBD11, LBD4, LEW3, LFR, LOH1, LON3, LPA3, LRX3, LSP1, LST8-1, LSU3, LTP, MAA3, MAK10, MAP1D, MAPKKK17, MAPKKK18, MBD4, MCM4, MED22B, MEE12, MEF19, MGP3, MGT4,
MIF3, MIR447a, MIR777, MKK5, MRB1, MRH2, MRPL11, MS5, MSL6, MVD1, MYB119, MYB120, MYB25, NAC032, NAC089, NAF1, NAGS2, NAP12, NAP7, NBP35, NCED3, NDL1, NDPK2, NF-YA6, NF-YC1,
NF-YC13, NF-YC7, NFU2, NHL3, NIA1, NIC2, NIG, NOF1, NPX1, NRAMP1, NRT1.1, NTMC2T5.1, NTRA, NTRB, NTT, NUDT2, NUP1, OEP6, OFP12, OGG1, ORG1, ORP1A, OTC, OTP43, P5CS1,
PAB7, PAM68, PAP23, PAP9, PAPS3, PCFS4, pde191, PDE247, PDIL5-1, PDS1, PDV1, PERK14, PEX13, PEX19-2, PEX5, PFC1, PFK6, PGM, PGP1, PHB3, PHOT2, Phox4, PIFI, PIN1, PIP1;5,
PIPK11, PK1, PLA-I{beta]2, PLL3, PME2, PME3, PNC1, PP2-A1, PP2-B1, PP2-B10, PP2-B11, PP2A-2, PPa6, PQL3, PRA1.B1, PRA1.E, PRA1.F4, PREP2, PRF1, PRF3, PRF5, PRMT10, PRMT3, PRS3, PSAD-1,
PSAD-2, PSAH-1, PSAT1, PSB27, PSBP-2, PTP1, PUB9, PUM13, PYL13, PYL7, PYRB, QC, QQT1, RAB1C, RABA1g, RABA2D, RAD23B, RALF23, RALFL25, RAP2.9, RAPTOR1, RARE1, RBL1, RECQL2, RH36,
RHA3A, RIC7, RIE1, RIN1, RLK902, RLP16, ROD1, ROPGEF1, ROPGEF12, ROS3, RPA2, RPE, RPSAb, RPT4A, RS2Z32, RS31a, RSR4, RSW10, SAMBA, SCO1, SDH2-1, SDH2-2, SDH4, SDN2, SEC15B,
SECE1, SEF, SFC, SHA, SHW1, SIB1, SIGF, SIR, SIRANBP, SK13, SK20, SK21, SKOR, SKS2, sks5, SLP1, SMT1, SMT3, SNRK2.4, SOS5, SOX, SP1L4, SPL2, SPPL5, SQE2,
SRC2, SRO2, SRS2, SSP4, STN8, STT3A, SUC1, SUC5, SULA, SUS2, SYN1, SYNC1, TAF15b, TAF4B, TAFII21, TAPX, TBL45, TEL2, TERT, TET12, TEX1, TGA1, TH1, Tic20-I, Tic20-II,
TIC55-II, TIF3H1, TIL1, TIM, TIM44-1, TIM9, TLP2, TLP7, TMM, TMN1, TMN7, TOC159, TOM22-V, TOM3, TOM40, TOPII, TPS11, TRM10, TRM25, TRX z, TRXF1, TTG1, U11/U12-31K, UBC37, UBP17,
UBP18, UBP7, UCC3, UCP3, UDG4, UMAMIT2, UMAMIT43-psi, UNE18, UPL1, VAMP714, VAT1, VDAC4, VPS35C, WIN1, WOX14, WRKY27, WRKY35, WRKY38, WRKY58, WTF1, XIA, XID, XIF, XT1, XTH12,
XXT4, ZIP3

Family: AP2EREBP
Product: ethylene responsive element binding factor 3
GEO sample: GSM1925099
